microRNA set: glutamine catabolic process (GO:0006543)
Species: Homo sapiens
Database: miEAA, GO Annotations indirect mature

microRNAs (4):
hsa-miR-23a-3p, hsa-miR-7-5p, hsa-miR-335-5p, hsa-miR-16-5p
